GO term: positive regulation of protein-containing complex disassembly
Species: Gallus gallus
Database: Gene Ontology annotations
Description: Any process that activates or increases the frequency, rate or extent of protein complex disassembly, the disaggregation of a protein complex into its constituent components.
Identifier: GO:0043243
Synonyms: up regulation of protein complex disassembly; up-regulation of protein complex disassembly; upregulation of protein complex disassembly
Parent terms: is a regulation of protein-containing complex disassembly; is a positive regulation of cellular component organization
Regulates: positively regulates protein-containing complex disassembly
Child terms with annotated genes: positive regulation of translational termination (1); positive regulation of termination of DNA-templated transcription (3); positive regulation of autophagosome maturation (5); positive regulation of protein depolymerization (10)
Aspect: biological process
Evidence codes: IEA electronic annotation

Genes annotated directly (1):
- BNIP3 (BCL2 interacting protein 3): involved in, IEA

Further genes annotated to more specific terms (19):
FYCO1, STMN2, JMJD4, PPP1CA, RLTPR, PLEK, A0A8V0YDX3, ACTN2, WNK1, VIL1, SETX, TOM1, PDXP, SPAST, CRACD, RUFY4, NES, CARMIL1, SMCR8
